hsa-miR-6761-5p
Homo sapiens, DIANA-TarBase v9

Targets supported by HITS-CLIP (201):
WDFY3, DLG2, RANBP6, FAR1, KMT5B, GOLGA5, ZNF521, LNPEP, MGAT4C, CABYR, PSD4, TMEM178B, TMPO, MARCHF6, BCAS1, AP2A2, ARRDC3, PYCR2, HNRNPA0, DNTTIP2, ACVR1, NUP188, MARK3, EGFL8, NCOA2,
ALDH1L1, ESD, FIG4, COL1A2, UEVLD, UBR3, DST, SUPT16H, PPP2R1B, ATM, ERCC4, ACVR2A, HECTD1, SPRED1, MAP1B, RYR2, TMEM167A, EXOC2, SPG11, ENSG00000282278, MBTPS1, TJP1, MIER3, GRIA3, CCT2,
TENM3, FNIP1, KDM5B, MVB12B, MAGED1, ZFY, ARFGEF3, HSDL2, CMAS, ARFGEF1, ENSG00000273398, PITRM1, JAK1, RAB30, SORT1, CCAR2, CYP1B1, RIC1, COL21A1, PPT2-EGFL8, DDAH2, SAP130, PPP1R9A, C2CD3, NFAT5,
SRRM2, ENSG00000249967, FEZ1, VPS45, ATP13A4, PTPN11, RNF41, SNX25, DDX6, ATRX, ABCC1, AMOT, ZER1, SATB1, CADPS, GUCY1A2, TMPPE, SPTY2D1, PAN3, HERC1, CLEC16A, GLB1, NDFIP1, PRRC2C, RNF4,
ATP10A, COPG1, PRDM4, KIF1A, CSTF2, UBAP2L, ITPR1, KIAA1217, GABRD, NRP1, CDADC1, CRIM1, USP54, ZFAND6, TAGLN3, ZNF407, SCAF8, PGAP1, SON, RND1, NIPSNAP2, MBNL1, TPR, PDGFRB, MACF1,
SART3, YWHAB, TGFB2, GPR158, TASOR, FAT4, LGR4, SYNRG, ASAP1, MAN2A2, LRPPRC, ADAM23, VPS11, PTPRF, PPP3R1, WNK1, SNCAIP, FGF14, ADAMTS4, HDGFL2, KDM3A, MTMR4, CD9, THRAP3, PHB2,
RPL11, AKAP6, ZYG11B, ATP2B2, RASA1, RAB3GAP1, ZBTB44, LAPTM4B, MAPK14, UFM1, CNOT1, RIMS3, ESRRG, SF3B3, RANBP9, NR1D2, ADD3, LRRC58, SEC61A1, OGDH, QSER1, INCENP, SLC35F5, LRRC8D, GABRA2,
FNDC3A, PDGFRA, TTLL1, DMXL2, TMOD2, ATP1A1, PI4K2A, CHD1, GIGYF2, ADGRB3, TNKS, ATRN, DOP1B, KPNA6, HECTD4, RPS6KA1, ADCY1, CNOT10, PCM1, PDE4B, DDX3X, AEBP2, LRRFIP2, PTPRB, NCOA7,
RUFY3
